# rectal cancer cell

Organism: Homo sapiens
Source: Harmonizome dataset TISSUES Curated Tissue Protein Expression Evidence Scores
Set type: tissue
Association: protein-tissue associations by integrating evidence from manual literature curation
Measurement: association by literature curation

Cancer cell of the rectum. (BRENDA Tissue and Enzyme Source Ontology, BTO_0000193)

Genes (114):
PEDS1-UBE2V1, RNGTT, FAM156A, HKDC1, ABTB2, RPL13, B3GALT5, CEACAM1, CDH17, NOXA1, RAN, PEX19, UBE2S, MGLL, CRYBG3, CTNNB1, PAXIP1, GAPDH, NR4A1, ATG9A, EFR3A, TICRR, SLC35E1, IGF2BP2, ANXA7,
CAMLG, TPD52, RPS3, ZNF28, CLIC5, RAP1B, NOTUM, EREG, ANXA13, IQCB1, RPS8, NOS2, ALAS1, KIF18A, GOLGA2, CDK5RAP3, GTF2I, NCF2, FTH1, KLHL24, PTOV1, NFKB1, HEATR6, PEDS1, PLCL1,
B3GALT1, SULT1A1, AIG1, ZG16, UMPS, TUBB, DDOST, TGM2, VAV2, CD44, WWOX, RNF40, CDC20, ASMTL, SLC25A3, RUVBL1, CLRN3, ANKRD34B, BTF3, ABCE1, FCGRT, SUMO1, MCMDC2, MSL1, DEAF1,
TYMS, NDUFB9, CACUL1, E2F3, ITPA, MYO10, ADGRE5, SDAD1, SLC11A2, RPS15A, ANXA2, CLDN7, RPS29, ST7L, INTS8, MRPL49, ASPM, SRP14, GSDMB, RPL9, RPS6, MCRS1, SRSF1, SMAD2, RPL3,
ABCB5, ZZZ3, EIF6, ATIC, NIP7, RPS20, PYGB, CARS2, LARP1B, CAD, PGK1, FOXH1, TMC5, CS
